TALE class homeoboxes and pseudogenes
Homo sapiens, HGNC gene groups

References: PMID:17963489.

Identifier: HGNC group 526
Parent terms: subgroup of Homeoboxes

Members (27):
- IRX1 (iroquois homeobox 1)
- IRX1P1 (iroquois homeobox 1 pseudogene 1)
- IRX2 (iroquois homeobox 2)
- IRX3 (iroquois homeobox 3)
- IRX4 (iroquois homeobox 4)
- IRX4P1 (iroquois homeobox 4 pseudogene 1)
- IRX5 (iroquois homeobox 5)
- IRX6 (iroquois homeobox 6)
- MEIS1 (Meis homeobox 1)
- MEIS2 (Meis homeobox 2)
- MEIS3 (Meis homeobox 3)
- MEIS3P1 (Meis homeobox 3 pseudogene 1)
- MEIS3P2 (Meis homeobox 3 pseudogene 2)
- MKX (mohawk homeobox)
- PBX1 (PBX homeobox 1)
- PBX2 (PBX homeobox 2)
- PBX2P1 (PBX homeobox 2 pseudogene 1)
- PBX3 (PBX homeobox 3)
- PBX4 (PBX homeobox 4)
- PKNOX1 (PBX/knotted 1 homeobox 1)
- PKNOX2 (PBX/knotted 1 homeobox 2)
- TGIF1 (TGFB induced factor homeobox 1)
- TGIF1P1 (TGFB induced factor homeobox 1 pseudogene 1)
- TGIF2 (TGFB induced factor homeobox 2)
- TGIF2LX (TGFB induced factor homeobox 2 like X-linked)
- TGIF2LY (TGFB induced factor homeobox 2 like Y-linked)
- TGIF2P1 (TGFB induced factor homeobox 2 pseudogene 1)
